Organism: Drosophila melanogaster
Source: FlyBase phenotype annotations (phenotypic class, or the anatomical structure affected)

Genes whose perturbation gives this phenotype (1):
- mxc (multi sex combs): mxc<1> (increased number) PMID:37626857; mxc<1> (ectopic, increased number) PMID:37615261; mxc<1> (larval stage) PMID:36226812

Phenotype: larval circulating hemocyte
Hemocyte that is freely circulating in the larval hemolymph, instead of being sequestered in the lymph gland or bound to the body wall. There are around 3000 to 5000 of such circulating hemocytes in the wandering L3 larva (Lanot et al., 2001; Honti et al., 2014).
Identifier: FBbt:00058142
Parent terms: is a embryonic/larval hemocyte; is a circulating hemocyte; part of embryonic/larval hemolymph
